Transcription factor: IRF2 (interferon regulatory factor 2)
Organism: Homo sapiens
Source: ChEA3, ReMap ChIP-seq library
Content: genes near the strongest ChIP-seq peaks of the factor, merged over experiments

Putative targets (1454):
MIDN CIRBP PIEZO1 CIRBP-AS1 ATP5F1D JUNB HSP90AB1 CBARP FAM174C MIR5684 TNRC18 MIR6088 HOXB4 MIR10A FIBP CCDC85B PRDX2 H2AC11 H2BC11 H4C9 ZC3HAV1 H2BC12 H2AC12 MIR3143 FOSB
ZNF213-AS1 CTSW HOXB5 SLC29A1 NOS3 LYL1 CDT1 FLAD1 LENEP MIR4258 RNASEH2A MIR4647 EFEMP2 CKS1B ZBTB7B FOSL1 SHC1 HNRNPF ZNF213 KCNH2 TRMT1 NACC1 MYMX AGPAT3 FAM78A
DDIT4 SLC35B2 TRIM41 BBC3 MIR4638 ACTB TLCD1 DDIT4-AS1 IER2 STX10 ERCC1 NEK8 SNORD3J HOXB3 HOXB6 MIR3190 APRT H2AC7 H3C4 H2BC7 SNORD4B MIR612 NEAT1 SNORD42A CFL1
TRAF4 H4C5 CBFA2T3 HLA-DMA BRD2 SNORD4A TRIM7 SNORD95 SNORD96A LINC01977 NFE2 COPZ1 H4C4 H2BC8 H2AC8 MKNK2 SNORD42B CBX4 RACK1 BAK1 IRF1 PYGO2 GP1BB TXNRD2 JMJD8
STUB1 COMT ANXA2R PPM1N RASIP1 H3C6 RPL23A FLT3LG CCDC9 MAFG PLPP7 MILIP ATG9B RGL2 EFNA2 ICAM5 MUS81 RHOF UFSP1 RAB34 LINC01089 IZUMO1 SETD1B MT-TS1 MT-TY
MT-TC MT-TN MT-TA MT-TQ MT-TI MT-TM MT-ND2 MT-TW MT-CO1 MT-TD MT-CO2 MT-TK MT-ATP8 MT-ATP6 MT-CO3 MT-TG MT-ND3 ZFP36 MT-ND1 MT-TL1 MT-TR MT-ND4L MFSD11 MT-ND4 ICAM4
RHBDL1 MIR6834 WDR46 MIR636 WDR24 PFDN6 SYT5 GPR137 MT-TH SIRT7 MT-TS2 MT-TL2 MT-ND5 H2BC6 MT-RNR2 SDF2L1 SRSF2 MT-TV RN7SL811P IRF3 PRMT1 BCL2L12 HOXB8 C11orf68 CDKN1B
MIR6873 SLC6A6 DNAAF3 H1-3 METTL23 DRAP1 JMJD6 MIR4530 NFKBIE PLAAT4 LINC00336 ABCB8 FTL CCDC116 MT-RNR1 MT-TF MRGBP MPV17L2 LINC01962 ESRRA ICAM1 BAD APOLD1 CATSPERZ TM7SF2
KSR1 STAT5A MT-ND6 MT-TE MT-CYB OGFR PER1 PLEKHG2 SEPTIN5 YDJC CBX8 RPL13A PPP1R14B OGFR-AS1 EML2 TAL1 NQO2 LINC01011 HSPA1B ZBTB5 HOXB-AS2 TNNI3 DUSP1 ZNHIT2 HSPA1A
FKBP2 MIR6883 PRPSAP1 HSPA1L FOXH1 TRMT112 PRDX5 EML2-AS1 PPP1R16A MT-TT MT-TP ACHE KCNK4 HNRNPA1 TAF6 SSBP4 CBX5 MBLAC1 CNPY4 H1-2 RTN2 RNU6-471P IL40 TMC6 SNORD32A
RN7SL836P RNF208 OAZ1 PLCB3 RHOT2 JSRP1 KIFC2 SNORD22 MIR330 SNORD30 ZFTRAF1 CYSRT1 BHLHE40-AS1 SNORD28 SNORD33 SNORD27 SNHG1 BHLHE40 SNORD25 SNORD26 SLC3A2 LRRC25 TAPBP SNORD34 MRPL49
TBX1 IFI30 MAMSTR H4C8 DLGAP4-AS1 TGIF2 MRPL40 MIR3189 FAU SNORD35A TGIF2-RAB5IF TMC8 SRRT FUT1 H4C6 RNF224 FGF21 WDR74 RNU2-2 PYCR1 METTL25B VAMP2 B3GALT4 MIR5088 ISG20L2
MIR4505 BAX MIR301B NOXO1 GFER GPR84 CCDC88B PPP1R9B H2BC5 SOCS1 NAB2 MIR130B MIR6782 MIR7155 NEMP1 FBXL19-AS1 FBXL19 ATXN7L3 TET1 PBXIP1 MALAT1 AGTRAP GLI1 SNHG32 SLC34A3
SYNGR3 SLC2A1-DT MAPKAPK3 SLC2A1 ARID1A GIPR LSM2 VEGFB MIR6875 CISH SNORD48 FBXL16 SH2B3 NFIC HMGN4 RNU6-950P GATA2-AS1 CCDC106 RBCK1 TRIP6 LINC01816 CDC37 SPHK1 CUTA SYNGAP1
TNNT1 RMI2 G3BP1 MVB12A BISPR BST2 RPS11 PDE4A DLGAP1-AS2 MYADML2 H1-4 RNU2-62P GAPLINC MIR4761 MED29 INHBE PAF1 MIR5189 TUBB LINC01623 VASP DNAJC4 PCYT2 SNORD52 U2AF1L4
PSENEN ATOX1 VAMP5 TMEM107 ZBTB22 TBL3 MIR3188 MIR6751 RNA5SP124 JUND PIH1D1 HRC SNORD35B H3C3 IGFLR1 MDC1 TRPM4 LIN37 ALDH16A1 LINC02288 ZNF205 SNORD118 IFT56 PLAAT2 ISG15
ATP6V0B UBTF CRTC2 HES4 RAB3A GPT B4GALT2 ZFPM1 CTF1 SLC26A1 FAAP20 TRIM52 U2AF2 ZNF517 TRIM52-AS1 SLC33A2 MIR6737 ZNF581 H2BC3 MIR23A VPS52 APOL2 DLGAP1-AS1 RPS18 BCL7C
SCARNA2 PSMB2 MIR27A MIR4736 ZNF580 MCM7 MIR24-2 PROCA1 AP4M1 GDF15 MIR762 ZP3 ZNF487 MIR142 TRPT1 MRPL24 TMEM151B FBXL18 FLYWCH2 ROM1 SYVN1 PHF1 HES7 EML3 PSME1
NUDT22 H4C7 UBC CRABP2 VMA22 NDOR1 HIRA TMEM203 IMP4 MAST1 SLC34A1 BEST2 DENND4B FBRS FSCN1 HOXB-AS3 C22orf39 IDUA SLC25A22 DPH2 RN7SL126P HMBS TRIB3 DGKQ FITM1
CXXC5-AS1 GATA2 PANO1 MIR5188 PSMD13 TSPOAP1 KLF16 RPL8 SERTAD1 SERTAD2 RNF151 SIRT3 APOL1 CREB3L4 PRICKLE4 ARID3A MIR6850 ALOXE3 TUBB4B SGCA TPRN MIR4645 H2AC4 COL9A3 RWDD2B
TMEM167B IRF2BP1 SOCS2-AS1 MIR642A CXXC5 H3C7 CDKN2C MIR1181 H2BC10 ASIC3 RTBDN CCDC12 NBEAL2 RN7SL2 SLC39A1 SERTAD3 METRN ZNF672 H2BC26 H3C2 MIR4666A H2BC9 VAMP8 GGCX P4HB
H2AC25 PDLIM7 EMC9 PPP1R35 SNORA78 CMTR1 FLOT1 H3C8 NANOS3 FAF1 IER3-AS1 SNHG9 ESYT1 INAFM1 RPS2 ZC3H10 HOOK2 ZCWPW1 RPLP2 BORCS6 MEPCE MIR150 ORAI3 PIDD1 DNM1
SOCS2 SETD1A MTA2 SPATA2L GRK6 PFN3 MIR4740 DNASE2 ZGLP1 TONSL H2AX PRR14 TUT1 ACTG1 NPB PCBP1-AS1 DDX3X ADM5 RPL41 B2M SOS1 PATL2 STX5 CATSPERH AGRN
MRPL53 VPS51 F12 MAZ B3GAT3 GOLGA2 PRRT2 NRL ARHGEF19 BAHCC1 SNORA52 IER3 CIZ1 GSDMD KISS1R RPS6KA4 DCAF11 KCNN4 HSPB6 MIR7703 E4F1 SWI5 PROSER3 MEIS2 BTBD2
DDAH2 USP16 CARS2 UFC1 SNORA64 YIF1B ING1 HOXB9 VARS1 CTDSP1 KLF1 YWHAG RNF181 USP21 EPHB4 SLC4A2 ZNF34 ZSCAN16-AS1 DBP KCNK6 BCR CCDC24 SNORA10 RNU5E-4P FYTTD1
SLC12A9 PAGR1 FRS3 TSPOAP1-AS1 ZNF653 MIR106B TNP2 EPB41 RNU5E-1 ZNF692 SPAG7 RECQL4 ZNF385A NR4A2 MIR93 TMUB2 TBC1D14 GPR108 TRIP10 LRRC14 MTFR1L IQCN MIR148B CDK5 MIR25
PRSS16 AURKB H4C2 SREBF1 TCEANC ASB16-AS1 MIR6791 RNU7-1 PCF11 MBD3 ZNF7 CATSPERG PTPN6 PPP1R13L ZKSCAN8 POLR1E H2AC13 PRKCZ-AS1 HEXIM1 SHF PEAK3 DAXX H2BC13 TTC31 POLR1G
TOMM6 MIR6864 C12orf57 MIR1908 RN7SL549P MXRA7 CCDC142 CLIC1 MIR6865 KLF9 PCBP1 MIR4321 GPR19 SAMD1 H3C10 MSH5 MSH5-SAPCD1 RNF31 MIR26B EGR1 LINC00324 RIPK1 CSNK2B MXI1 MIR6794
RNU5A-1 IER5L MOB1A HMGA1 RNASEH1 MIR145 RNASEH1-DT LINC00963 C6orf47 EHD1 VPS11 TRIM69 WDR90 UBE2L6 IRF2BPL PTPN18 CCDC194 SEMA4C ZBTB35 CPT1C RNF187 GCDH BLOC1S4 RGS14 LINC01993
RUBCN ASIC1 RN7SL744P ZNF598 MOGS GANAB PSME2 ATF4 NPW LTBP3 MRPL4 VPS9D1-AS1 ZNRD2-DT ZNRD2 TMEM179B BTN3A2 PGP EIF1 HOMEZ BCL2L2 RN7SL395P PPOX PIM1 GPANK1 SCYL1
HIVEP1 SERPINB1 AMH FAM89B PNPLA2 BAZ2A RN7SKP175 UQCR11 HOXB2 RNU6-97P PERM1 RN7SL833P ZNF784 GRIN2D ZFPL1 ALYREF CDCA5 KDELR1 NOTUM UBR2 HOXB-AS4 TONSL-AS1 KCTD2 RPL27 MIR192
ZNF184 CLDN9 C6orf47-AS1 FSCN2 SLC12A9-AS1 SBNO1 MIR8072 PRCC ZC3H7B KLHL18 ZC3H3 SH3BP5L NDUFB10 MIR194-2 ANTKMT R3HDM4 PRM3 NAT14 RUNDC1 PTGES3L-AARSD1 MGRN1 MIR3124 PTGES3L C19orf67 MIR7113
MIR4691 TCIRG1 PPP1R3E GMPR ANAPC11 NMI PLK3 LAMTOR4 RN7SL573P NDUFS8 TRAPPC3 KIF9 TCEA2 MAP7D1 ZC3H6 VSIR SSC5D MARCHF2 H2AC14 SOX18 SYNGR2 SERPINB6 LMNA MIR6748 SLC25A1
RNU6-362P COPS6 MVP CBX2 MTHFD2 BRICD5 HLA-DMB BCL7B H2BC14 DUS3L ANKRD39 UBALD1 NRSN2-AS1 DEDD REXO1 PARP16 FMNL1 RN7SL750P ANKRD23 DCST2 GUK1 DCST1 MIR194-2HG CACYBP HYOU1
EEF1G TMEM223 INTS5 UNC45A CHTOP NOD1 ZNF276 PPP4C REX1BD TNFRSF14 TAF6L ATP5PD MYL6B MIR6514 STAT5B VPS9D1 LMAN2 MIR6893 MEX3A MIR1199 SNORD59A BTN3A1 MIR6787 H2BC17 NDUFV2-AS1
MRFAP1L1 MYL6 PTGER1 MIR6835 H2AC17 H3C12 STRN4 FERMT3 ISYNA1 TPGS1 RN7SL3 MIR143 MLLT1 CEND1 S100A13 ZNF48 TENT5C TBC1D31 RNF19B DERL1 PPIL2 KDM6B FKRP LINC01311 C10orf105
ANKRD12 C3 SUPT4H1 ATP5F1B ZNF628 TNFRSF14-AS1 ASIC4 ECSIT UBE2M MZF1-AS1 CSRNP1 CIMIP2A MISP3 EHBP1L1 RN7SL649P TOR3A BEST4 PRR7 PRM2 DNASE1L2 CHRAC1 NRSN2 C2CD2L ARF6 ELOA-AS1
MARS1 PITHD1 GREP1 LY6G6C MIR6743 HOXB-AS1 RNU6-307P SPACA6-AS1 CA11 SPACA6 RPL3L MIR125A ERP29 S100A1 GIPC1 NTMT1 SAMD14 MIRLET7E TMEM116 MAN2A2 MIR99B RNU7-26P CPED1 KRTCAP2 ALDOA
RN7SL219P PHF13 TBL2 ARHGDIA PRR7-AS1 RNU6-118P NEMF FCGRT RPS16 TRIM46 MAT2A FDX2 MDC1-AS1 PIK3R2 MIR6747 LBX2-AS1 MIR7846 TNFRSF1B SNORA24B HECTD4 BAG6 IFI35 AURKAIP1 USP39 RANBP1
SUPT5H TMEM129 TACC3 AGBL5-AS1 ELAPOR1 SNORA70 CTCF DBN1 APOM NXF1 DVL3 AHNAK LBX2 TRMT2A TNFRSF12A RNY4 BCL2L2-PABPN1 MIR6816 SLC16A3 PATL1 BSG ST6GAL1 CFAP276 TMEM88 CHMP2A
IRF2 UNC5B-AS1 CPLANE2 TMEM150A SF3A3 RNU6-510P MED15 MIF4GD CRACR2B KLHL22 TNFRSF10A STAT3 ID1 SLC17A7 ZNF513 GGA3 MIR3193 CUEDC2 KLHL21 MIR6729 G3BP2 MRPS7 BCAT2 USO1 TSSK3
MIR6750 RAB3IL1 MIR146B DYNLT4 MPIG6B LY6G5B HFE RNU5B-1 PLCD3 RNU6-317P LEMD2 SNORD46 SNORD38A SNX17 EIF2B4 BCOR RIC8A MZF1 LRRC41 PTP4A2 ARID4B UQCRH CLDN6 SELENON JTB
RNU6-927P HCG27 RHOC FASTK HDDC3 SCRN2 SNORD55 DCXR BET1L PA2G4 HEXIM2 MIR5004 PRSS22 GNB2 UBA52 KIAA2013 GSK3A WT1-AS CSKMT SNORA57 C11orf98 SLC35G6 FHL3 WT1 EDF1
PMVK CYB5D1 MXRA8 RPS8 KIAA0513 UPK2 TM9SF2 MIR1469 SCAF1 MIR7974 MIIP MAML3 ZNF775 PFN1 MIR3618 MIR1306 TMUB1 BCL9L MIR589 MIR4519 H4C11 LINC01232 ABHD16A GNB1 ZBTB4
RAB40C GGPS1 GET3 HIRIP3 MIR196A1 ACBD4 POLR2A SLC25A39 MIR762HG PLEKHN1 CASP7 INO80E NAGLU RN7SL353P H4C12 FLYWCH1 CDC42EP4 LINC02166 LINC02038 MIR3128 BTBD19 DNAJB6 RNU2-23P SPEN KMT2A
PPP1R27 OST4 EMILIN1 RPS7 NDUFC2-KCTD14 H4C1 ZMIZ1 UQCC3 NES NDUFC2 MIR6749 RNU6-1223P HCG14 PPM1F PRKD2 GMPS MIR4646 ZMIZ1-AS1 CELSR2 LY6G6F WBP1 LINC00449 LINC01971 SEPTIN1 LRRC24
STAT1 ZEB2-AS1 DVL1 ENTREP3 TBX6 HOXC-AS1 PDZK1IP1 VEGFA MYL11 MIR4489 RPS19BP1 MIR4658 ENO3 WDR18 ZNF689 PRM1 IFITM1 LY6G6D GYS1 GBA1 FRMD8 LBHD1 CNN1 AGAP3 RREB1
TNFSF9 RUVBL2 GABARAP MAD2L1BP CDC34 TBC1D10B UNC5B GTPBP2 CSNK1D STK11 ARVCF PTPN7 CCNL2 MIR4492 LTN1 FOXA3 MAP3K14-AS1 KHK LY6G6E GRIN3B IRF2BP2 MCRIP1 PIGV OLMALINC SARS1
TRIR TANGO2 HOXC-AS2 POLR2G HOXB7 PHF23 AGBL5-IT1 CA14 RBM43 RAC3 RNY4P36 KMT5A HYAL2 C10orf95-AS1 MCOLN1 ATP6V0C MAMDC4 STPG3 AKR1A1 VPS28 C3orf18 OCEL1 KLHL17 ABALON NEU1
PLAGL1 DDA1 EZR C9orf50 MIDEAS GRPEL1 IFITM3 RPL10 INHBC RFNG PKMYT1 RAB11B-AS1 TFAP4 CDKN1C PSD DUS1L SLC38A2 MBD6 SYMPK THOC6 XXYLT1 PCGF1 C10orf95 DDIT3 TRAPPC14
ZNF837 RAB11B PHPT1 AMDHD2 CARM1 SCAMP5 MIR6807 MED11 NFIX HCFC1R1 BTN3A3 HOXC9 KMT2B ZNF821 NOC2L H3C1 ATN1 DGCR8 KXD1 RPP25 TLCD3B GPS1 EZR-AS1 ABHD8 SPG7
H2BC15 HSD17B1 MIR200CHG SHFL RN7SL657P F2RL3 C8orf82 MIR4999 SBNO2 SPACDR TMSB4X ANGPTL6 ANKRD11 RNU6-416P ZNF358 MAP1LC3B PRKACA MAX RCSD1 NR2F6 ST7 GIGYF1 MRPL20 MLST8 RRAS
ELP5 CDHR2 PI4KB ST7-OT4 RNA5SP240 SMARCC2 ABHD17A MIR200C UTP11 MIR6753 SAE1 ZNF566 H2AC15 ST7-AS1 SLC1A5 KIF22 MIR616 KCNN1 C2orf92 RNU4-8P ZC3H4 BBLN MICALL2 ACTR1B CAMTA2
ARHGEF19-AS1 MDP1 MIR92B STPG3-AS1 MAP3K6 BCL2L1 ZNF3 IMMT CTDNEP1 PDF MIR141 BTN2A2 NEDD8 MYL12A GMPR2 NEDD8-MDP1 SECTM1 GPR32 AGBL5 MYH9 ZNF582-DT ZNF583 ZNF582 CCDC124 MUC1
SMARCD2 CDKN1A CD151 MRPL58 DVL2 RNU2-17P PDXK MOV10 CHMP4A BTG2 RPL18 FAM229A ZNF485 RACGAP1 C1orf54 BTG2-DT TNFRSF8 MIR6808 HOXC8 PAICS MRPL55 ANP32E NR2F2-AS1 SPHK2 INO80B-WBP1
SLC25A45 RHEBL1 MTX1 HCG11 RNF44 PPAT ZBTB7A CIC LINC00659 CHMP7 INO80B LSM4 RANGAP1 ERF THBS3 ATG2A PRMT2IP REPIN1 RN7SL15P GZMM CDKN2D SP140L PANDAR LINC01970 TMEM259
ZNF787 PPP2R5B PLEC PRKAA1 LSR B4GALT3 RNU6-2 TRAFD1 FBXL15 CASP8 NELFB ZNF771 ARMC7 RPS5 PPP1R15A TUBB4A FBXO31 LINC01012 CRB2 ZNF629 SMIM3 FLOT2 LINC02289 MRPL34 VRK3
DOK3 MIR4754 RNA5SP383 MBOAT7 APH1A TSEN34 ZNF473 COASY RALB MIR6832 KMT2D ANKRD34A C1orf35 POLR3GL S100P ETV1 MRPL35 RAB10 PARP14 TMPO CENPN RN7SL688P TINF2 C5AR1 LINC02453
LYPLA2 TMEM143 IFIT3 MIR1237
